# Alopecia

Organism: Homo sapiens
Source: Harmonizome dataset DISEASES Experimental Gene-Disease Association Evidence Scores 2025
Set type: disease
Association: gene-disease associations by integrating evidence from experimental studies
Measurement: genetic association by data aggregation from genome-wide association and other genetic association studies

A hypotrichosis that is characterized by a loss of hair from the head or body. (Human Disease Ontology, DOID_987)

Genes (146):
HDAC9, EXOSC10, SRM, CIROZ, MASP2, TARDBP, MAPT, HLA-C, HLA-B, SLC14A2, SETBP1, HLA-A, PPP1R11, RNF39, EBF1, KANSL1, FGF5, CFAP299, STH, PRDM8, TWIST2, EIF3E, DUSP22, IRF4, EXOC2,
SYF2, WNT6, WNT10A, CDK5R2, PRKAG3, CYP27A1, FEV, TRIM31, OPHN1, EEF1AKMT2, FAM53B, LHPP, ITPR2, SSPN, BHLHE41, MRPS22, SPAST, DPY30, MEMO1, LRMDA, EMC2, TMEM74, MSI2, AKAP1, COPB2,
RSRP1, GORAB, PRRX1, SUCNR1, CRYBA2, RUNX1, TBX15, WARS2, RSPO2, LRRC37A, LRRC37A2, ARL17B, HOXD1, EVX2, HOXD8, HOXD9, HOXD4, HOXD11, HOXD3, HOXD12, HOXD10, HOXD13, XDH, SRD5A2, KLF15,
CFAP100, ZXDC, DMRTA2, FAF1, EDAR, RANBP2, CCDC138, CYP1B1, RMDN2, AR, CRHR1, SPPL2C, STAM2, CACNB4, SEMA4B, IDH2, NGRN, CIB1, GDPGP1, MRTFB, MYOCD, MAP2K4, HOXC6, HOXC4, HOXC5,
HOXC9, HOXC13, HOXC12, HOXC10, HOXC11, HOXC8, DKK2, ST3GAL1, ABCB4, ABCB1, RUNDC3B, BMP3, FOXL2NB, FOXL2, PRR23C, PRR23A, PRR23B, RUNX3, MKLN1, PODXL, ALX4, CENPW, TRMT11, THADA, ZXDA,
KLF8, RRAGB, FZD10, CCDC91, FAR2, FAM9B, CMPK1, FOXD2, FOXE3, PAGE2B, ALAS2, APEX2, PAGE2, ALDH1L1, ATF1, DIP2B, TMPRSS12, RSPO3, KATNAL1, CDC5L, SUPT3H
